spiracular chamber
Drosophila melanogaster, FlyBase phenotype annotations (phenotypic class, or the anatomical structure affected)

Epithelial tube that connects the spiracular branch 10 derived from the dorsal trunk to the embryonic/larval posterior spiracle. At one end, it is lined with cuticular threads call filzkorper, covered in oily secretions from the spiracular gland. At the other end, the chamber divides into 3 flattened branches that terminate at the surface as three major spiracular openings.

Identifier: FBbt:00000426
Synonyms: atrial chamber; felt chamber; spiracular atrium
Parent terms: is a epithelial tube; part of embryonic/larval posterior spiracle
Child terms with annotated genes: filzkorper (82)

Genes whose perturbation gives this phenotype (4):
- ct (cut): ct<db7> PMID:10491268
- ems (empty spiracles): ems<2> PMID:10491268; ems<3> PMID:10491268
- Btk (Bruton tyrosine kinase): Btk<k00206> PMID:25305143
- crb (crumbs): crb<8F105> PMID:8155580

Further genes annotated to more specific terms (79):
X-86-9, ebi, emc, scw, X-40-2, nanos, ali, ttk, ush, tll, 14-3-3zeta, tsl, hop, dome, l(2)gl, Stat92E, X-195-35, shn, CrebA, psq, sax, gd, gl(2L)266-11, Raf, Nmt,
wg, X-103-22, zih, dpp, tkv, cype, wek, 3R-66-38, vvl, sog, pll, Abd-B::Dfd, Polr2B, sqd, didum, Myd88, fs(1)K10, sel, dos, gl(2L)210-31, Src64B, bcd, cact, nej, Rho1,
dsh, L, sgg, vri, enc, X-136-10, Shc, wol, Ras85D, lilli, KdelR, cv-c, phyl, fs(2)mel3, X-72-7, trh, gl(1)170-20, nkd, trk, ea, Abd-B, Delta, tamo, hb, dl,
tor, Med, grn, peb
